# germ cell nucleus

Organism: Danio rerio
Source: Gene Ontology annotations
Aspect: cellular component
Evidence codes: IDA direct assay

The nucleus of a germ cell, a reproductive cell in multicellular organisms.

Genes annotated directly (1):
- dnd1 (DND microRNA-mediated repression inhibitor 1): located in, IDA PMID:19013519

Further genes annotated to more specific terms (4):
stau1, stpg1, stpg4, sycp1

Identifier: GO:0043073
Synonyms: germ-cell nucleus
Parent terms: is a nucleus
Child terms with annotated genes: male germ cell nucleus (1); female germ cell nucleus (3)
